Drugs and their targets in the Therapeutic Target Database (DSigDB)
Organism: Homo sapiens

potassium chloride: drug s of SLC12A1
hydroflumethiazide: drug s of SLC12A1; blocker of SLC12A1
piretanide: blocker of SLC12A1
chlorthalidone: drug s of SLC12A1; blocker of SLC12A1
BENDROFLUMETHIAZIDE: drug s of SLC12A1, SLC12A3; blocker of SLC12A1, SLC12A3
metolazone: drug s of SLC12A3; blocker of SLC12A3
hydrochlorothiazide: drug s of SLC12A3; blocker of SLC12A3
polythiazide: drug s of SLC12A3; blocker of SLC12A3
Lobelin: inhibitor of SLC18A2
reserpine: inhibitor of SLC18A2; drug s of SLC18A2; blocker of SLC18A2
TETRABENAZINE: inhibitor of SLC18A2; drug s of SLC18A2; blocker of SLC18A2
AGN-PC-0BIQCN: drug s of SLC22A12
GLUTARIC ACID: inhibitor of SLC22A6
OCHRATOXIN A: inhibitor of SLC22A6
adipic acid: inhibitor of SLC22A6
Heptanoate: inhibitor of SLC22A6
probenecid: drug s of SLC22A6; blocker of SLC22A6
aminohippuric acid: inhibitor of SLC22A6
1,2-Distearoyl-sn-glycero-3-phosphocholine: inhibitor of SLC25A4
Gummiferin: inhibitor of SLC25A4
HMDB10283: inhibitor of SLC25A4
Clodronate: inhibitor of SLC25A4; drug s of SLC25A4
CHEMBL362511: inhibitor of SLC29A1
CHEMBL362047: inhibitor of SLC29A1
4-Nitrobenzylthioinosine: inhibitor of SLC29A1
NBMPR: inhibitor of SLC29A1
Dilazep: inhibitor of SLC29A1
CHLOROGENIC ACID: inhibitor of SLC37A4
MUMBAISTATIN: inhibitor of SLC37A4
3-Hydroxypyrazine-2-carboxamide: inhibitor of SLC37A4
Kodaistatin A: inhibitor of SLC37A4
DNC001259: inhibitor of SLC37A4
CHEMBL353481: inhibitor of SLC52A2
4-Hydroxybutanoic acid: agonist of SLC52A2; drug s of SLC52A2
CHEMBL171595: inhibitor of SLC52A2
4-Hydroxyvaleric acid: inhibitor of SLC52A2
4-hydroxy-4-phenylbutanoic acid: inhibitor of SLC52A2
CHEMBL435474: inhibitor of SLC52A2
Sodium oxybate: agonist of SLC52A2; drug s of SLC52A2
4-Hydroxyisovalerate: inhibitor of SLC52A2
